Organism: Homo sapiens
Source: Harmonizome dataset GeneRIF Biological Term Annotations
Set type: biological term
Association: gene-biological term associations from literature-supported statements describing functions of genes
Measurement: association by literature curation

Genes (7):
- MYD88 (MYD88 innate immune signal transduction adaptor)
- ICAM1 (intercellular adhesion molecule 1)
- HLA-C (major histocompatibility complex, class I, C)
- TLR2 (toll like receptor 2)
- TP53 (tumor protein p53)
- DUT (deoxyuridine triphosphatase)
- TYMS (thymidylate synthetase)

Gene set: dutpase
